Relations of Homo sapiens SRSF3 in MSigDB transcription factor motif sets, through Pathway Commons

SRSF3 has its expression controlled by ESR1; LEF1; TBP; YY1.